Organism: Homo sapiens
Source: Harmonizome dataset HMDB Metabolites of Enzymes
Set type: metabolite
Association: protein-metabolite associations by manual literature curation
Measurement: association by literature curation

Genes (34):
APOA1, APOA4, APOA5, APOB, APOC3, APOE, CD36, CEL, CES1, CETP, CPT1A, CPT1B, CPT2, DGAT1, DGAT2, LIPA, LIPC, LIPE, LIPF, LIPG, LPL, MGLL, MOGAT1, MOGAT2, MOGAT3,
MTTP, P4HB, PLB1, PNLIP, PNLIPRP1, PNLIPRP2, PNPLA3, PNPLA4, SLC27A1

Gene set: TG(20:3n6/20:4(8Z,11Z,14Z,17Z)/18:4(6Z,9Z,12Z,15Z))
Link: http://www.hmdb.ca/metabolites/HMDB53959
